PMC5078889-12916 2016 705 MOESM1 ESM.docx-1-CDK4 CDK4
Homo sapiens, Enrichr library Rummagene kinases

Study: PMC5078889
Set type: gene sets mined from supplementary tables of open-access papers
Resource: https://rummagene.com/

Genes (33):
FGFR3, CDKN2C, FGFR4, FANCD2, FGFR1, CHEK2, DAXX, EPHA5, AMER1, ESR1, ERBB2, CIC, EZH2, ERBB4, FLT1, CDK6, CDKN2A, FANCA, CDKN1B, CREBBP, FGFR2, CTCF, EP300, CSF1R, CTNNB1,
EGFR, DNMT3A, EPHA3, FBXW7, ERBB3, DDR2, CEBPA, CHEK1
